Organism: Homo sapiens
Source: Enrichr library ARCHS4 TFs Coexp
Set type: genes whose expression correlates most with the named gene across public RNA-seq samples
Resource: http://amp.pharm.mssm.edu/archs4

Genes (299):
ATG12, RP11-49K24.6, EDEM3, BROX, ZNF568, TOR1AIP2, RP11-611O2.3, MIMS1, RP11-665C16.1, IAH1, RP11-113D6.10, MRPS17, LSM12, RP11-16E23.4, GPR22, DCLRE1C, NAA20, MOGAT3, CAMK2D, FAM234B, MORF4L1, GOLIM4, C6orf62, UBR2, RAD52,
CASP2, SLC39A10, QPCT, RP11-453N18.1, SMAD2, ANKRD10, RAP2C, SSR1, SLC30A7, VCPIP1, RP11-460G11.2, STON2, SAR1B, OPN1SW, RRP15, SRSF10, ZNF280B, ZNF99, ARK2N, DNAJC3, CBR4, SRSF6, PCSK2, PCMTD2, ZFX,
OTUD6A, CNOT9, TMEM263, TMEM41B, SCG5, PPIL4, RAB21, PDS5B, ANKRD40, REEP3, SNX24, RAB33B, TMEM126B, TMBIM4, SLC30A8, LIN7C, ZNF442, UBA6, NKX2-2, HAPSTR1, DNAJC16, EYA3, SBNO1, PSMD12, PPP2R5C,
RGPD5, CNOT7, SEC22B, PAFAH1B2, PRELID3B, AP006285.2, CNTD1, NAPG, ERGIC2, ARF6, LARP4B, PRPF39, ZNF326, ASPA, CACUL1, ELL2, USP15, EFNA5, PTEN, RP11-428G5.7, ZNF835, VSIG10, SHISAL2B, TRA2A, FAM171B,
SPATA1, SENP5, TMEM35B, SMU1, SAMD8, DCUN1D1, SRSF3, ZNG1A, C1orf174, ZNF684, FICD, AC144530.1, SLC39A9, MRPL42, INO80D, EIF4E, OSTC, STRN3, C2orf68, DENND4A, BNIP2, ZBTB44, PGGT1B, EIF2S3, EAF1,
PIP4K2A, CHP1, RAP1GDS1, MOB1B, HNRNPH1, UBE2W, TRIP11, STXBP3, ESCO1, RO60, DCP2, CRBN, EIF5A2, PALS2, MCOLN3, MDM4, PTBP2, SRPRB, ARL17B, AK6, SUGT1, FNIP1, TMEM170A, RP11-617J18.1, SYNJ2BP,
PAN3, PER2, PSMA3, TMX1, CHGB, SET, TMED6, EIF2S1, SLC41A2, TMTC3, BAG4, EEF1AKMT3, XRRA1, CYSTM1, NUDT19, GAS2, TM4SF4, RNF217, BET1, PHACTR2, SKIL, ERO1B, MMS22L, CRIPTO3, CARMIL1,
TMEM33, FAM76A, LCLAT1, OCLN, MRPL47, ING3, COMMD10, SSR4, RAP2B, RP11-628J14.1, CPNE8, CSNK1A1, TTC39C, RPS5P2, TRAPPC2, TIAL1, PSMB5, TMEM209, UBE2B, WTAP, ZNF430, UBE4A, TBC1D24, ATP6V1G1P7, MARVELD2,
CAPZA1, SAR1A, PNPO, INTS6, BLOC1S3, RP4-635E18.9, CNEP1R1, PPP1CB, PCNP, KCNA5, ZNG1E, ANP32E, GTF2E1, CCNC, ACOXL, TASP1, SDCBP, CDC42BPA, DELEC1, LMBRD1, SKP1, GCNT4, POGLUT1, SPCS2P4, C1orf56,
SCGN, PDCD4, NEUROD1, BMS1P16, ZNF969P, CAPZA2, GPBP1, AEBP2, TMED4, PCBD2, ZNF518B, DNAJA2, PRXL2C, N4BP2L2, TLK1, RIN2, SRP19, ZDHHC2, EML4, TVP23B, THRAP3, SPCS1, RP11-500M8.7, RGS9, CSTF1,
TRIM59, THUMPD1, NT5DC3, AC016712.1, SLX4IP, ERO1A, OTUD3, PRDX3, PPP6R3, AP006285.1, TBL1XR1, TXLNA, RWDD2B, ETNK1, PHC3, SLC39A11, DYNLT3, NAA15, MTPAP, RP11-217O12.1, TENT5A, ARID2, THAP5, MAPK1IP1L, EXOSC6,
EDEM1, ZNF451, MIDEAS, DAAM1, SAMD5, NUGGC, PIGP, EIF1AD, COQ10B, AC110926.4, MARCKSL1P2, RICTOR, AC156455.2, RP11-386I23.1, MOB1A, AFG2A, BCL10, CALM2, RABGAP1L, IER3IP1, SHOC2, FXYD2, ZNF850, SLC30A2

Gene list: MIER1 human tf ARCHS4 coexpression
